Phenotype: alpha-beta T cell
Species: Danio rerio
Database: ZFIN single-gene phenotypes, by affected structure or process
Description: A T cell that expresses an alpha-beta T cell receptor complex.
Identifier: ZFA:0009335
Synonyms: alpha-beta T lymphocyte; alpha-beta T-cell; alpha-beta T-lymphocyte
Parent terms: is a T cell
Aspect: zebrafish anatomy

Genes whose perturbation gives this phenotype (2):
- rpl22l1 (ribosomal protein L22-like 1): (aplastic/hypoplastic) WT + MO1-rpl22l1 ZDB-PUB-130312-35
- rpl22 (ribosomal protein L22): (aplastic/hypoplastic) WT + MO1-rpl22 ZDB-PUB-130312-35
